MAPKAPK2
Homo sapiens, miEAA, NPInter precursor

microRNAs (3):
- hsa-mir-181c
- hsa-mir-320a
- hsa-mir-181d
